microRNA set: GO0016458 gene silencing
Species: Homo sapiens
Database: miEAA, miRWalk GO mature

microRNAs (27):
- hsa-miR-10b-5p
- hsa-miR-29b-3p
- hsa-miR-155-5p
- hsa-miR-877-3p
- hsa-miR-152-3p
- hsa-miR-1-3p
- hsa-miR-215-5p
- hsa-miR-499a-5p
- hsa-miR-26a-5p
- hsa-miR-30b-5p
- hsa-miR-484
- hsa-miR-148b-3p
- hsa-let-7e-5p
- hsa-miR-532-3p
- hsa-miR-1260b
- hsa-miR-148a-3p
- hsa-miR-100-5p
- hsa-miR-193b-3p
- hsa-miR-126-3p
- hsa-miR-140-5p
- hsa-miR-342-3p
- hsa-miR-149-5p
- hsa-miR-133a-3p
- hsa-miR-7-5p
- hsa-miR-301b-3p
- hsa-miR-192-5p
- hsa-miR-185-5p
